Organism: Bos taurus
Source: Gene Ontology annotations
Aspect: molecular function
Further genes annotated only to more specific terms: 636
Evidence codes: IBA biological aspect of ancestor; IEA electronic annotation; ISS sequence or structural similarity

Genes annotated directly (6):
- CRIPT (CXXC repeat containing interactor of PDZ3 domain): enables, ISS
- MYC (MYC proto-oncogene, bHLH transcription factor): enables, ISS; IEA
- NDUFA9 (NADH:ubiquinone oxidoreductase subunit A9): enables, IBA; IEA
- SESN2 (sestrin 2): enables, ISS
- TSHR (thyroid stimulating hormone receptor): enables, IEA; ISS
- VIPAS39 (VPS33B interacting protein, apical-basolateral polarity regulator, spe-39 homolog): enables, ISS (has input HOPS complex)

Genes annotated directly: enables, IEA (121):
- ACTN4 (actinin alpha 4)
- PFKP (phosphofructokinase, platelet)
- FRRS1L (ferric chelate reductase 1 like)
- KIF3A (kinesin family member 3A)
- PSMG4 (proteasome assembly chaperone 4)
- CEP131 (centrosomal protein 131)
- TSSC4 (tumor suppressing subtransferable candidate 4)
- PEX26 (peroxisomal biogenesis factor 26)
- TRAF2 (TNF receptor associated factor 2)
- APOE (apolipoprotein E)
- RAD18 (RAD18 E3 ubiquitin protein ligase)
- MTHFR (methylenetetrahydrofolate reductase)
- TSSK4 (testis specific serine kinase 4)
- SLF1 (SMC5-SMC6 complex localization factor 1)
- IP6K2 (inositol hexakisphosphate kinase 2)
- CAV3 (caveolin 3)
- CHMP6 (charged multivesicular body protein 6)
- DERL2 (derlin 2)
- CNTF (ciliary neurotrophic factor)
- SLF2 (SMC5-SMC6 complex localization factor 2)
- ACD (ACD shelterin complex subunit and telomerase recruitment factor)
- USF1 (upstream transcription factor 1)
- EPOP (elongin BC and polycomb repressive complex 2 associated protein)
- BAG3 (BAG cochaperone 3)
- UTRN (utrophin)
- EPCAM (epithelial cell adhesion molecule)
- EPHB2 (EPH receptor B2)
- HMBOX1 (homeobox containing 1)
- GNB1 (G protein subunit beta 1)
- RS1 (retinoschisin 1)
- TULP3 (TUB like protein 3)
- LZTFL1 (leucine zipper transcription factor like 1)
- DHX34 (DExH-box helicase 34)
- DEPDC5 (DEP domain containing 5, GATOR1 subcomplex subunit)
- MTOR (mechanistic target of rapamycin kinase)
- FZD5 (frizzled class receptor 5)
- FBLN1 (fibulin 1)
- PTCH1 (patched 1)
- ANKRD54 (ankyrin repeat domain 54)
- CNOT12 (CCR4-NOT transcription complex subunit 12)
- NACC2 (NACC family member 2)
- TSSK2 (testis specific serine kinase 2)
- TFRC (transferrin receptor)
- TSSK6 (testis specific serine kinase 6)
- CLNK (cytokine dependent hematopoietic cell linker)
- NCKAP1L (NCK associated protein 1 like)
- SIX2 (SIX homeobox 2)
- SLC25A3 (solute carrier family 25 member 3)
- KRAS (KRAS proto-oncogene, GTPase)
- DERL1 (derlin 1)
- ZFP36 (ZFP36 ring finger protein)
- IST1 (IST1 factor associated with ESCRT-III)
- CCDC146 (coiled-coil domain containing 146)
- RPTOR (regulatory associated protein of MTOR complex 1)
- STRN4 (striatin 4)
- FMR1 (Fragile X messenger ribonucleoprotein 1)
- LRP1 (LDL receptor related protein 1)
- HELB (DNA helicase B)
- WRN (WRN RecQ like helicase)
- TERF2 (telomeric repeat binding factor 2)
- DDB2 (damage specific DNA binding protein 2)
- DERL3 (derlin 3)
- ACTN3 (actinin alpha 3)
- PSMG3 (proteasome assembly chaperone 3)
- TSSK1 (testis specific serine kinase 1)
- AGER (advanced glycosylation end-product specific receptor)
- ECM2 (extracellular matrix protein 2)
- MYO10 (myosin X)
- TBC1D5 (TBC1 domain family member 5)
- APC (APC regulator of WNT signaling pathway)
- CRB2 (crumbs cell polarity complex component 2)
- GTSF1L (gametocyte specific factor 1 like)
- RAP1A (RAP1A, member of RAS oncogene family)
- RIPK3 (receptor interacting serine/threonine kinase 3)
- CDKN1C (cyclin dependent kinase inhibitor 1C)
- SAMTOR (S-adenosylmethionine sensor upstream of mTORC1)
- CDC42BPB (CDC42 binding protein kinase beta)
- XPC (XPC complex subunit, DNA damage recognition and repair factor)
- PRICKLE1 (prickle planar cell polarity protein 1)
- VPS4A (vacuolar protein sorting 4 homolog A)
- RIPK1 (receptor interacting serine/threonine kinase 1)
- LCA5 (lebercilin LCA5)
- MLC1 (modulator of VRAC current 1)
- ADRB2 (adrenoceptor beta 2)
- SF3B3 (splicing factor 3b subunit 3)
- STRN (striatin)
- DAG1 (dystroglycan 1)
- TUBA1A (tubulin, alpha 1a)
- ULK1 (unc-51 like autophagy activating kinase 1)
- XRCC5 (X-ray repair cross complementing 5)
- WDR47 (WD repeat domain 47)
- DCLRE1B (DNA cross-link repair 1B)
- RAP1B (RAP1B, member of RAS oncogene family)
- CDKN1A (cyclin dependent kinase inhibitor 1A)
- XRCC6 (X-ray repair cross complementing 6)
- HCLS1 (hematopoietic cell-specific Lyn substrate 1)
- CIRSR (corepressor of RBPJ and splicing regulator)
- SPATA2 (spermatogenesis associated 2)
- LOC786363 (tumor susceptibility gene 101 protein)
- GGA3 (golgi associated, gamma adaptin ear containing, ARF binding protein 3)
- ATG101 (autophagy related 101)
- SCAMP5 (secretory carrier membrane protein 5)
- STRN3 (striatin 3)
- PCNA (proliferating cell nuclear antigen)
- MB21D2 (Mab-21 domain containing 2)
- MCUR1 (mitochondrial calcium uniporter regulator 1)
- WRAP53 (WD repeat containing antisense to TP53)
- WIZ (WIZ zinc finger)
- KIF5B (kinesin family member 5B)
- LIN37 (lin-37 DREAM MuvB core complex component)
- RAC1 (Rac family small GTPase 1)
- AJAP1 (adherens junctions associated protein 1)
- NOD2 (nucleotide binding oligomerization domain containing 2)
- EPHB1 (EPH receptor B1)
- GNB2 (G protein subunit beta 2)
- APPL2 (adaptor protein, phosphotyrosine interacting with PH domain and leucine zipper 2)
- TELO2 (telomere maintenance 2)
- MED1 (mediator complex subunit 1)
- AMOTL2 (angiomotin like 2)
- VPS4B (vacuolar protein sorting 4 homolog B)
- NOD1 (nucleotide binding oligomerization domain containing 1)

GO term: protein-containing complex binding
Binding to a macromolecular complex.
Identifier: GO:0044877
Synonyms: protein complex binding
Parent terms: is a binding
Child terms with annotated genes: complement component C1q complex binding (5); type I interferon receptor binding (28); integrin binding (78); collagen binding (42); anaphase-promoting complex binding (6); immunoglobulin binding (13); MHC protein complex binding (14); spectrin binding (16); nucleosome binding (48); G-protein beta/gamma-subunit complex binding (17); mismatch repair complex binding (9); heterotrimeric G-protein binding (6); AP-2 adaptor complex binding (7); AP-1 adaptor complex binding (2); AP-3 adaptor complex binding (8); mediator complex binding (3); BLOC-2 complex binding (1); T cell receptor binding (5); ribonucleoprotein complex binding (115); activin binding (8); actin filament binding (142); NuA4 histone acetyltransferase complex binding (1); TAP complex binding (2); oligosaccharyltransferase complex binding (2); BBSome binding (2); GARP complex binding (1); TSC1-TSC2 complex binding (2); fibrinogen binding (6); proteasome binding (15); dynein complex binding (16); protein-lipid complex binding (16); Arp2/3 complex binding (12); IkappaB kinase complex binding (1); P-TEFb complex binding (3); intraciliary transport particle A binding (2); intraciliary transport particle B binding (5); NuRD complex binding (1); mitochondrial proton-transporting ATP synthase complex binding (1); mRNA cap binding complex binding (4); BAT3 complex binding (3); beta-catenin destruction complex binding (2); TORC2 complex binding (4); proteasome regulatory particle binding (2); MCM complex binding (1); retromer complex binding (6); CCR4-NOT complex binding (3); exon-exon junction complex binding (1)
